Organism: Mus musculus
Source: miEAA, GO Annotations indirect mature

microRNAs (6):
mmu-miR-181a-5p, mmu-miR-297a-5p, mmu-miR-30e-5p, mmu-miR-340-5p, mmu-miR-362-5p, mmu-miR-7b-5p

microRNA set: ornithine decarboxylase activator activity (GO:0042978)
